Organism: Homo sapiens
Source: MSigDB 2026.2.Hs, GO cellular component

Members (5):
ADGRV1, KIFAP3, RP2, USH2A, WHRN

Gene set: GOCC_PERICILIARY_MEMBRANE_COMPARTMENT
periciliary membrane compartment
Exact source: GO:1990075
